Organism: Mus musculus
Source: miEAA, GO Annotations indirect mature

microRNAs (53):
mmu-miR-301b-3p mmu-miR-466f-3p mmu-miR-30e-5p mmu-miR-1264-3p mmu-miR-672-5p mmu-miR-297b-5p mmu-miR-3064-5p mmu-miR-149-5p mmu-miR-335-3p mmu-miR-34a-5p mmu-miR-425-5p mmu-miR-466d-5p mmu-let-7c-5p mmu-miR-181a-5p mmu-miR-544-5p mmu-miR-223-3p mmu-miR-340-5p mmu-miR-24-3p mmu-miR-362-5p mmu-miR-3085-3p mmu-miR-677-5p mmu-miR-28b mmu-miR-186-5p mmu-miR-297a-5p mmu-miR-692
mmu-miR-5130 mmu-miR-466l-5p mmu-miR-3083-5p mmu-miR-709 mmu-miR-654-3p mmu-miR-5110 mmu-miR-129-5p mmu-miR-362-3p mmu-miR-3057-5p mmu-miR-329-3p mmu-miR-122-5p mmu-miR-451a mmu-miR-138-5p mmu-miR-1897-5p mmu-miR-466k mmu-miR-128-3p mmu-miR-466i-3p mmu-miR-466m-3p mmu-miR-28c mmu-miR-17-5p mmu-miR-466o-3p mmu-miR-466i-5p mmu-miR-3473b mmu-miR-34b-5p mmu-miR-449a-5p
mmu-miR-5101 mmu-miR-297c-5p mmu-miR-1955-3p

microRNA set: core promoter sequence-specific DNA binding (GO:0001046)
